GO term: S-adenosyl-L-methionine:8-amino-7-oxononanoate transaminase activity
Species: Escherichia coli K-12
Database: Gene Ontology annotations
Description: Catalysis of the reaction: (8S)-8-amino-7-oxononanoate + S-adenosyl-L-methionine = S-adenosyl-4-methylsulfanyl-2-oxobutanoate + (7R,8S)-7,8-diammoniononanoate.
Identifier: GO:0004015
Synonyms: adenosyl methionine-8-amino-7-oxononanoate transaminase activity; adenosylmethionine-8-amino-7-oxononanoate aminotransferase activity; adenosylmethionine-8-amino-7-oxononanoate transaminase activity
Parent terms: is a transaminase activity
Aspect: molecular function
Evidence codes: EXP inferred from experiment; IBA biological aspect of ancestor; IDA direct assay; IEA electronic annotation

Genes annotated directly (1):
- bioA (adenosylmethionine-8-amino-7-oxononanoate aminotransferase): enables, IDA PMID:1092681; EXP PMID:1092682; IDA PMID:12379100; IEA; 1 more
